# GO0001664 g protein coupled receptor binding

Organism: Mus musculus
Source: miEAA, miRWalk GO mature

microRNAs (18):
mmu-let-7b-5p, mmu-miR-122-5p, mmu-miR-124-3p, mmu-miR-136-5p, mmu-miR-15a-5p, mmu-miR-181a-5p, mmu-miR-190a-5p, mmu-miR-19b-3p, mmu-miR-24-3p, mmu-miR-26a-5p, mmu-miR-301b-3p, mmu-miR-30e-5p, mmu-miR-324-3p, mmu-miR-34b-5p, mmu-miR-425-5p, mmu-miR-541-5p, mmu-miR-7b-5p, mmu-miR-9-5p
